ventral midline determination
Macaca mulatta, Gene Ontology annotations

The regionalization process in which the area where the ventral midline will form is specified.

Identifier: GO:0007371
Parent terms: is a regionalization; part of ventral midline development
Aspect: biological process
Evidence codes: IEA electronic annotation

Genes annotated directly (1):
- SMO (smoothened, frizzled class receptor): involved in, IEA
